Organism: Homo sapiens
Source: DGIdb

Targets (4):
- CASP3 (caspase 3): PharmGKB
- COQ8B (coenzyme Q8B): PharmGKB
- ITPKC (inositol-trisphosphate 3-kinase C): PharmGKB
- PRIMPOL (primase and DNA directed polymerase): PharmGKB

Compound: Immunoglobulins
